# autosomal recessive cutis laxa type IIB

Organism: Saccharomyces cerevisiae S288C
Source: Alliance of Genome Resources disease annotations
Evidence codes: IEA electronic annotation

A cutis laxa characterized by progeroid features that has material basis in homozygous or compound heterozygous mutation in the PYCR1 gene on chromosome 17q25.3.

Associated genes (1):
- PRO3 (pyrroline-5-carboxylate reductase): implicated via orthology, IEA based on PYCR1 (Hsa)

Identifier: DOID:0070137
Synonyms: ARCL2B; ARCL2, progeroid type; autosomal recessive cutis laxa type 2B; cutis laxa with progeroid features
Parent terms: is a autosomal recessive cutis laxa type II classic type
